# hlh-30 (Helix-loop-helix protein 30)

Organism: Caenorhabditis elegans
Source: TransmiR v3, literature

Activated microRNAs (1):
- cel-mir-80: PMID 18794350
